cellular response to pH
Xenopus tropicalis, Gene Ontology annotations

Any process that results in a change in state or activity of a cell (in terms of movement, secretion, enzyme production, gene expression, etc.) as a result of a pH stimulus. pH is a measure of the acidity or basicity of an aqueous solution.

Identifier: GO:0071467
Parent terms: is a response to pH; is a cellular response to abiotic stimulus
Child terms with annotated genes: cellular response to acidic pH (1)
Aspect: biological process
Evidence codes: IBA biological aspect of ancestor; ISS sequence or structural similarity

Genes annotated directly (3):
- gpr68 (G protein-coupled receptor 68): involved in, IBA
- hvcn1 (hydrogen voltage gated channel 1): acts upstream of or within, ISS
- LOC101733637 (ovarian cancer G-protein coupled receptor 1): involved in, IBA

Further genes annotated to more specific terms (1):
gpr4
